MP:0005605 increased bone mass
Mus musculus, Enrichr library MGI Mammalian Phenotype 2017

Set type: genes associated with a phenotype

Genes (32):
Adrb2, Ager, Bglap, Calcr, Cd14, Clcn7, Csf1, Gab2, Gcm2, Gsk3b, Hivep3, Htr1b, Khdrbs1, Lep, Lrp5, Matn3, Mc4r, Nbr1, Per1, Pgr, Sbno2, Sost, Sostdc1, Stat1, Thra,
THUMPD3-AS1, Tlr4, Tmem64, Tnfsf11, Tob1, Tyrobp, Vdr
